Disease: Polymorphous light eruption
Species: Homo sapiens
Database: DisGeNET, all sources
UMLS: C0031736
Class: Disease or Syndrome

Score below 0.1, mostly text-mined (20):
- HLA-DRB1 (major histocompatibility complex, class II, DR beta 1)
- RBM45 (RNA binding motif protein 45)
- GSTP1 (glutathione S-transferase pi 1)
- IL1A (interleukin 1 alpha)
- IL1B (interleukin 1 beta)
- SLCO6A1 (solute carrier organic anion transporter family member 6A1)
- GSTK1 (glutathione S-transferase kappa 1)
- CAMP (cathelicidin antimicrobial peptide)
- DEFB4A (defensin beta 4A)
- GSTM1 (glutathione S-transferase mu 1)
- GSTT1 (glutathione S-transferase theta 1)
- HLA-C (major histocompatibility complex, class I, C)
- ICAM1 (intercellular adhesion molecule 1)
- S100A7 (S100 calcium binding protein A7)
- TNF (tumor necrosis factor)
- DEFB103B (defensin beta 103B)
- CARD14 (caspase recruitment domain family member 14)
- RNASE7 (ribonuclease A family member 7)
- DEFB103A (defensin beta 103A)
- DEFB4B (defensin beta 4B)
